Gene list: protein phosphorylation reduced WBPhenotype:0001351
Species: Caenorhabditis elegans
Database: WormEnrichr library RNAi Phenotypes WormBase 2018
Set type: genes associated with a phenotype

Genes (38):
- spt-4 (Transcription elongation factor SPT4)
- akt-1 (Serine/threonine-protein kinase akt-1)
- rgr-1 (Mediator of RNA polymerase II transcription subunit 14)
- Y39G10AL.1 (Tropomyosin;Tubulin-specific chaperone A)
- egl-30 (Guanine nucleotide-binding protein subunit alpha)
- akt-2 (Serine/threonine-protein kinase akt-2)
- C32H11.4 (CUB-like domain-containing protein)
- src-1 (Tyrosine protein-kinase src-1)
- icp-1 (Inner centromere protein ARK-binding domain-containing protein)
- K08E4.2 (Glycolipid transfer protein domain-containing protein)
- gsa-1 (Guanine nucleotide-binding protein G(s) subunit alpha)
- spt-5 (Transcription elongation factor SPT5)
- goa-1 (Guanine nucleotide-binding protein G(o) subunit alpha)
- wrm-1 (Armadillo repeat-containing protein wrm-1)
- taf-4 (Transcription initiation factor TFIID subunit 4)
- tir-1 (ADP-ribosyl cyclase/cyclic ADP-ribose hydrolase;NAD(+) hydrolase tir-1;Sterile alpha and TIR motif-containing protein 1)
- oma-2 (CCCH-type zinc finger protein oma-2)
- air-2 (Aurora/IPL1-related protein kinase 2)
- R119.5 (Protein-L-isoaspartate O-methyltransferase domain-containing protein 1)
- cdk-9 (putative cyclin-dependent kinase 9)
- cit-1.2 (Cyclin-T1.2)
- ttb-1 (Transcription initiation factor IIB)
- vrk-1 (Serine/threonine-protein kinase VRK1)
- egl-8 (1-phosphatidylinositol 4,5-bisphosphate phosphodiesterase;1-phosphatidylinositol 4,5-bisphosphate phosphodiesterase beta egl-8;Phosphoinositide phospholipase C)
- pas-2 (Proteasome subunit alpha type-2)
- bir-1 (Chromosomal passenger complex protein bir-1)
- taf-10 (Transcription initiation factor TFIID subunit 10)
- pbs-7 (Proteasome subunit beta)
- vab-1 (Ephrin receptor 1)
- cdc-48.3 (ATPase family protein 2 homolog)
- sek-1 (Dual specificity mitogen-activated protein kinase kinase sek-1)
- cit-1.1 (Cyclin-T1.1)
- cdk-7 (Cyclin-dependent kinase 7)
- oma-1 (CCCH-type zinc finger protein oma-1)
- taf-9 (Transcription initiation factor TFIID subunit 9)
- ama-1 (DNA-directed RNA polymerase II subunit RPB1)
- tlf-1 (TATA box-binding protein-like 1)
- tlk-1 (Protein kinase domain-containing protein;Serine/threonine-protein kinase tousled-like 1)
